Organism: Gallus gallus
Source: Gene Ontology annotations
Aspect: cellular component
Evidence codes: IEA electronic annotation

Genes annotated directly: located in, IEA (4):
- A0A8V0YZ16
- MYBPC3 (myosin binding protein C3)
- MYL2
- TNNT2

GO term: cardiac myofibril
A cardiac myofibril is a myofibril specific to cardiac muscle cells.
Identifier: GO:0097512
Parent terms: is a myofibril
